Organism: Homo sapiens
Source: Harmonizome dataset GeneSigDB Published Gene Signatures
Set type: PubMedID
Association: gene-PubMedID associations by PubMedID of publication reporting gene signature
Measurement: association by data aggregation

Genes (49):
ABHD2 ADGRE1 APP ARAP2 ARHGAP22 BAALC CARD9 CCND2 CD200 CD34 COL4A5 DMXL2 FGFR1 GNG7 GPSM2 HOXA10 HOXA4 HOXA5 HOXA6 HOXA7 HOXB2 HOXB3 HOXB5 HOXB6 HPGDS
ITM2A ITM2C JUP LPAR6 LTBP1 MAN1A1 MEIS1 MEST MN1 OTULINL PBX3 PDE3B PDGFD PHKA2 PIEZO2 PLA2G4A PLEK PRKAR2B RRAGD SMAGP SMC4 SNURF SPARC TRH

Gene list: 16109776-Table3
Study: PMID:16109776
Link: http://genesigdb.org/genesigdb/signaturedetail.jsp?signatureId=16109776-Table3
